Organism: Mus musculus
Source: Enrichr library MGI Mammalian Phenotype Level 4 2024
Set type: genes associated with a phenotype
Resource: http://www.informatics.jax.org/

Genes (10):
- Hpn (hepsin)
- Mchr1 (melanin-concentrating hormone receptor 1)
- Smpd3 (sphingomyelin phosphodiesterase 3, neutral)
- Ggt1 (gamma-glutamyltransferase 1)
- Prlr (prolactin receptor)
- Runx2 (runt related transcription factor 2)
- Slco1c1 (solute carrier organic anion transporter family, member 1c1)
- Trhr (thyrotropin releasing hormone receptor)
- Tshr (thyroid stimulating hormone receptor)
- Ctsl (cathepsin L)

Gene set: Decreased Thyroxine Level MP:0005471
